Disease: T-cell non-Hodgkin lymphoma
Species: Mus musculus
Database: Alliance of Genome Resources disease annotations
Description: A non-Hodgkin lymphoma of T-cell lineage.
Identifier: DOID:0081312
Synonyms: T-Cell Lymphoma; T-Cell Lymphomas
Parent terms: is a non-Hodgkin lymphoma
Child terms with annotated genes: mature T-cell and NK-cell lymphoma (23); anaplastic large cell lymphoma (2); peripheral T-cell lymphoma (15); nasal type extranodal NK/T-cell lymphoma (7); T-cell acute lymphoblastic leukemia (44); acute biphenotypic leukemia (1)
Evidence codes: IEA electronic annotation

Associated genes (9):
- Trp53 (transformation related protein 53): marker via orthology, IEA based on TP53 (Hsa)
- Tcl1 (T cell lymphoma breakpoint 1): implicated via orthology, IEA based on TCL1A (Hsa)
- Kdm2b (lysine (K)-specific demethylase 2B): implicated via orthology, IEA based on Kdm2b (Rno)
- Ier3 (immediate early response 3): implicated via orthology, IEA based on IER3 (Hsa)
- Setd2 (SET domain containing 2): implicated via orthology, IEA based on SETD2 (Hsa)
- Tmem260 (transmembrane protein 260): implicated via orthology, IEA based on TMEM260 (Hsa)
- Cdkn1a (cyclin dependent kinase inhibitor 1A): marker via orthology, IEA based on CDKN1A (Hsa)
- Jak3 (Janus kinase 3): implicated via orthology, IEA based on JAK3 (Hsa)
- Fgfr1 (fibroblast growth factor receptor 1): implicated via orthology, IEA based on FGFR1 (Hsa)

Further genes annotated to more specific terms (62):
Cd163, Notch1, Cd68, Phf6, Cdkn2b, Akr1c20, Akr1cl, Card11, Dnmt3a, Rpl5, Il5, Lyl1, Cdkn2a, Zeb2, Abcb1b, Havcr2, Akr1c14, Stat4, Akr1c19, Sod2, Rpl11, Gpx3, Junb, Fas, Prdm1,
H2-Ab1, Abcb1a, Akr1c18, Jak1, Cd274, Tlx1, Nup98, Il4, Hmga1, Hif1a, Rpl10l, Cd80, Akr1c6, Irf4, Cxcr4, Foxp3, Myb, Il6, Stat3, Akr1c12, Rc3h1, Tal2, Akr1c21, Il10, Nbn,
Dot1l, Pdgfra, H19, Ccl20, Rpl10, Clu, Ccr6, Il18, Cd86, Akr1c13, Ccl26, Cntn2
